Organism: Homo sapiens
Source: ChEA3 tissue library, lymphatic
Content: genes co-expressed with the factor in samples of this tissue

Co-expressed genes (300):
GJA9, RP11-834C11.7, ZNF705A, ZC3H10, UBE2Q2P2, GLUD1P3, EXO5, CMTM2, FAM216A, MRPS31P5, ZC3H12B, CTD-2311M21.2, SHQ1, ZNF286B, AC129778.2, TCTN2, CYP4F29P, RP11-43F13.1, GANC, GS1-114I9.3, CHRFAM7A, CCDC183, RP11-33B1.1, C6orf47, GHRL,
ZNF718, AC023908.1, PTCHD3P1, FBXL13, THTPA, PDPK1, ZNF345, TMEM102, TIMM23B, GAN, SCN9A, ZNF550, SLC25A34, PARG, RP11-252A24.2, MAPKBP1, SLC44A3-AS1, BCRP2, TUBGCP3, SLX1B, CASP8AP2, RP11-453E17.3, FAM231D, OBI1, PLA2G15,
PFN1P8, CCDC200, ZNF596, CHFR, RP11-15H20.8, BMS1P4, ATP6AP1L, AC093642.5, PRPF18, LINC00680, POLR1HASP, NUTM2A, ULK4P3, NKX6-2, EMG1, LRRC37BP1, PARGP1, RP11-27I1.4, RP11-574K11.31, TRIM17, ZNF383, ZNF518A, RP4-614O4.11, ZNF154, FUT4,
MED27, RP11-100G15.12, CH17-270A2.2, CD99P1, BEND3P1, BMS1P2, RP11-763B22.3, ALG1L2, GTF2IP12, UBE2Q2P1, GOLGA8M, RBM4B, CSNK1G1, DCP1A, BMS1P7, MRPS31P4, ZNF808, DET1, ZBTB35, RP11-343C2.9, SLC71A3P, NKAPP1, CREB1, AC092835.2, KIF27,
WDR89, RPL23AP53, RRN3P2, GPN1, RP11-1023L17.1, RP3-461F17.3, FDPSP7, LA16C-306E5.2, CWF19L1, RP1-37E16.12, RBM12B, AC009120.3, ODF2, RPSAP41, NUTM2D, RP3-465N24.5, SYNJ2BP-COX16, BRI3BP, TPTEP1, NBPF5P, ARHGEF38, ZNF761, ZNF605, SMURF2P1, CIBAR1,
MIPEPP3, MIPEP, AC213203.1, TEX21P, BRD3OS, DEFB109B, ARK2N, PFN1P4, SERGEF, PRIM2, CTD-2547E10.6, MCPH1, GNRHR, AC068279.3, ROCK1, SUGT1P1, NOL12, TRGV1, RP11-206L10.8, ENPP7P1, NANOS1, RP11-303G3.6, METTL21EP, HSPA14, FAM86B3P,
RP11-458D21.5, OR7E126P, AC130709.1, FAM161B, STARD5, WASHC2EP, RPL7P42, FAM238A, ULK4P2, RP1-172N19.1, RP11-885B4.2, RP11-111F5.5, KCNJ13, PGBD4P3, CTD-2313N18.7, SNUPN, RP11-128B16.5, STRIP1, MISFA, TUBA3E, AC005779.2, AC007875.2, VPS11, RXYLT1, HSFY2,
AC092651.1, GS1-259H13.13, RP11-402G3.5, RNASE11, CFAP99, PIGBOS1, ZFP90, CHMP4A, TSSK1B, CDIPTOSP, HAUS5, TRPC5OS, RFX4, PPP1R2, AC096579.13, PIK3R6, CCDC179, ANKRD18CP, CTD-2666L21.1, BANP, SMG1P7, LRRC37A6P, SUZ12P1, HCG22, BMS1,
ARMH4, RP1-283E3.4, TDH, ZNF765, HAUS2, ZNF23, RP5-937E21.8, H2BC1, HLA-L, TRGV2, RP11-123K3.4, DEFB109D, WEE2, CSPG4P5, LASP1NB, TMEM161B, RP11-402G3.3, MRPL35P3, RP11-73B2.6, ZNF137P, ADSL, RBBP4P2, SUGT1, TRGV3, WASHC2FP,
AP000304.12, AC008132.13, NBPF1, OR7E47P, PDZK1P1, RP11-505K9.4, SDHAP1, RP11-23J9.7, RP11-894J14.5, TPTE, RP11-382B18.5, ANKRD20A5P, CTB-161M19.2, ERVK3-1, CST13P, CXorf51B, TUBA3C, ELOA, CSPG4P10, ZNF512, THAP3, ULK4P1, AC010980.2, TRIM26BP, RP11-6B6.3,
RP1-302G2.5, ESRRAP2, GAPDHS, STPG4, RP11-77K12.5, ERICH6, PAIP2, RP11-475I24.9, FAM236A, RFPL3S, RP11-204M4.2, RNY4P13, SPDYE1, AC004381.8, CEP164P1, GPR79P, PDP2, PDXDC2P, ANOS2P, CCDC150P1, HCG27, EIF4ENIF1, PPP1R2B, RP11-145E5.5, RP11-611O2.3,
AF011889.5, SPDYE18, IFT70B, C16orf82, SUGT1P2, RP11-262H14.11, RP11-508N22.9, SMIM2, CATSPERZ, FIGNL2, AC016582.2, MANEAL, CHRNB2, AC007228.8, RP11-690I21.3, RP3-511B24.5, ZBTB45P1, ADAM7, UCHL3, MDP1, XX-FW81066F1.2, CALCB, SMIM8, RP11-322N21.2, TSTD3P

Transcription factor: ZNF816 (zinc finger protein 816)
